Gene set: LRIG1
Species: Homo sapiens
Database: Enrichr library BioPlex 2017
Set type: proteins that physically interact with the named protein or belong to its complex
Resource: http://bioplex.hms.harvard.edu/

Genes (18):
CANT1 CNPY3 CNPY4 GAL3ST1 GML HLA-DRA HLA-E LRIG2 LRIG3 LRRC40 MTFR1L PON2 PTPRK RAB4A SCARA3 SCGB2A2 SCRIB TUBB8
